# phosphatidylinositol phosphate biosynthetic process

Organism: Mus musculus
Source: Gene Ontology annotations
Aspect: biological process
Evidence codes: IBA biological aspect of ancestor; IEA electronic annotation; IMP mutant phenotype; ISO sequence orthology; ISS sequence or structural similarity

The chemical reactions and pathways resulting in the formation of phosphatidylinositol phosphate.

Genes annotated directly (11):
- Efr3b (EFR3 homolog B): involved in, ISS; IEA; ISO
- Ip6k2 (inositol hexaphosphate kinase 2): involved in, IBA; ISO
- Itpkb (inositol 1,4,5-trisphosphate 3-kinase B): involved in, ISO
- Pi4ka (phosphatidylinositol 4-kinase alpha): involved in, IMP PMID:23229899; IEA; IBA; ISO
- Pi4kb (phosphatidylinositol 4-kinase beta): involved in, IEA; IBA; ISO
- Pik3cb (phosphatidylinositol-4,5-bisphosphate 3-kinase catalytic subunit beta): involved in, IEA; ISS; ISO
- Pik3r1 (phosphoinositide-3-kinase regulatory subunit 1): involved in, ISS
- Pip5k1a (phosphatidylinositol-4-phosphate 5-kinase, type 1 alpha): involved in, IBA; IEA; ISO
- Tmem150a (transmembrane protein 150A): involved in, ISS; IEA; ISO
- Ube3c (ubiquitin protein ligase E3C): acts upstream of or within, ISO
- Zranb1 (zinc finger, RAN-binding domain containing 1): acts upstream of or within, ISO

Genes annotated directly: involved in, IBA (9):
- Hycc2 (hyccin PI4KA lipid kinase complex subunit 2)
- Ip6k3 (inositol hexaphosphate kinase 3)
- Pip4k2a (phosphatidylinositol-5-phosphate 4-kinase, type II, alpha)
- Pip4k2b (phosphatidylinositol-5-phosphate 4-kinase, type II, beta)
- Pip4k2c (phosphatidylinositol-5-phosphate 4-kinase, type II, gamma)
- Pip5k1b (phosphatidylinositol-4-phosphate 5-kinase, type 1 beta)
- Pip5k1c (phosphatidylinositol-4-phosphate 5-kinase, type 1 gamma)
- Pip5kl1 (phosphatidylinositol-4-phosphate 5-kinase-like 1)
- Ttc7 (tetratricopeptide repeat domain 7)

Genes annotated directly: involved in, IEA (6):
- Pik3c2b (phosphatidylinositol-4-phosphate 3-kinase catalytic subunit type 2 beta)
- Pik3cd (phosphatidylinositol-4,5-bisphosphate 3-kinase catalytic subunit delta)
- Impa1 (inositol (myo)-1(or 4)-monophosphatase 1)
- Pik3c2a (phosphatidylinositol-4-phosphate 3-kinase catalytic subunit type 2 alpha)
- Pik3c2g (phosphatidylinositol-4-phosphate 3-kinase catalytic subunit type 2 gamma)
- Impa2 (inositol monophosphatase 2)

Genes annotated directly: involved in, IEA; ISO (4):
Pik3c3 Pik3cg Smg1 Pik3ca

Genes annotated directly: involved in, ISS; IBA; IEA; ISO (7):
- Hycc1 (hyccin PI4KA lipid kinase complex subunit 1)
- Ip6k1 (inositol hexaphosphate kinase 1)
- Itpka (inositol 1,4,5-trisphosphate 3-kinase A)
- Itpkc (inositol 1,4,5-trisphosphate 3-kinase C)
- Pi4k2a (phosphatidylinositol 4-kinase type 2 alpha)
- Pi4k2b (phosphatidylinositol 4-kinase type 2 beta)
- Ttc7b (tetratricopeptide repeat domain 7B)

Further genes annotated to more specific terms (13):
- Pik3r4 (phosphoinositide-3-kinase regulatory subunit 4)
- Inpp4b (inositol polyphosphate-4-phosphatase, type II)
- Ptprq (protein tyrosine phosphatase receptor type Q)
- Atg14 (autophagy related 14)
- Inpp4a (inositol polyphosphate-4-phosphatase, type I)
- Gusb (glucuronidase, beta)
- Becn1 (beclin 1, autophagy related)
- Inpp5e (inositol polyphosphate-5-phosphatase E)
- Pitpnm2 (phosphatidylinositol transfer protein, membrane-associated 2)
- Fig4 (FIG4 phosphoinositide 5-phosphatase)
- Atm (ataxia telangiectasia mutated)
- Uvrag (UV radiation resistance associated gene)
- Pitpnc1 (phosphatidylinositol transfer protein, cytoplasmic 1)

Identifier: GO:0046854
Synonyms: phosphatidylinositol phosphate biosynthesis; PIP biosynthesis; PtdInsP biosynthesis
Parent terms: is a glycerophospholipid biosynthetic process
Child terms with annotated genes: phosphatidylinositol-3-phosphate biosynthetic process (20); 1-phosphatidyl-1D-myo-inositol 4,5-bisphosphate biosynthetic process (5)
